Organism: Rattus norvegicus
Source: Alliance of Genome Resources disease annotations
Evidence codes: IEA electronic annotation

Associated genes (1):
- Kdm6b (lysine demethylase 6B): implicated via orthology, IEA based on KDM6B (Hsa)

Disease: Stolerman neurodevelopmental syndrome
A syndrome that is characterized by developmental delay, often with motor and speech delay, mildly impaired intellectual development (in most patients), learning difficulties, and behavioral abnormalities, including autism spectrum disorder and that has material basis in heterozygous mutation in the KDM6B gene on chromosome 17p13.
Identifier: DOID:0081443
Synonyms: KDM6B-RELATED CONDITION; KDM6B-RELATED DISORDERS; NEDCFSA; NEDSST; Neurodevelopmental Disorder with Coarse Facies and Mild Distal Skeletal Abnormalities
Parent terms: is a syndrome; is a Facies; is a Neurodevelopmental Disorders; is a Musculoskeletal Abnormalities
